Organism: Homo sapiens
Source: Harmonizome dataset HMDB Metabolites of Enzymes
Set type: metabolite
Association: protein-metabolite associations by manual literature curation
Measurement: association by literature curation

Genes (34):
- CPT1A (carnitine palmitoyltransferase 1A)
- MGLL (monoglyceride lipase)
- APOA1 (apolipoprotein A1)
- MOGAT3 (monoacylglycerol O-acyltransferase 3)
- APOB (apolipoprotein B)
- CPT1B (carnitine palmitoyltransferase 1B)
- APOE (apolipoprotein E)
- DGAT2 (diacylglycerol O-acyltransferase 2)
- DGAT1 (diacylglycerol O-acyltransferase 1)
- MOGAT1 (monoacylglycerol O-acyltransferase 1)
- LIPE (lipase E, hormone sensitive type)
- CD36 (CD36 molecule (CD36 blood group))
- LIPC (lipase C, hepatic type)
- APOA4 (apolipoprotein A4)
- APOC3 (apolipoprotein C3)
- LIPG (lipase G, endothelial type)
- CETP (cholesteryl ester transfer protein)
- PNPLA4 (patatin like domain 4, phospholipase and triacylglycerol lipase)
- LPL (lipoprotein lipase)
- CES1 (carboxylesterase 1)
- PNLIPRP1 (pancreatic lipase related protein 1)
- LIPF (lipase F, gastric type)
- PNLIP (pancreatic lipase)
- CPT2 (carnitine palmitoyltransferase 2)
- MOGAT2 (monoacylglycerol O-acyltransferase 2)
- MTTP (microsomal triglyceride transfer protein)
- CEL (carboxyl ester lipase)
- PNLIPRP2 (pancreatic lipase related protein 2 (gene/pseudogene))
- SLC27A1 (solute carrier family 27 member 1)
- P4HB (prolyl 4-hydroxylase subunit beta)
- LIPA (lipase A, lysosomal acid type)
- PLB1 (phospholipase B1)
- APOA5 (apolipoprotein A5)
- PNPLA3 (patatin like domain 3, 1-acylglycerol-3-phosphate O-acyltransferase)

Gene set: TG(18:1(9Z)/20:3n6/24:1(15Z))
Link: http://www.hmdb.ca/metabolites/HMDB50065
